Set: PMC9538974-JCB 202111137 TableS3.xlsx-AD16 EX527 Up Genes GO BP-Unnamed 123
Species: Homo sapiens
Database: Enrichr library Rummagene signatures
Study: PMC9538974
Set type: gene sets mined from supplementary tables of open-access papers
Resource: https://rummagene.com/

Labelled up (19):
- ANKRD27 (ankyrin repeat domain 27)
- DENND1A (DENN domain containing 1A)
- HEG1 (heart development protein with EGF like domains 1)
- LIMD1 (LIM domain containing 1)
- LIMK1 (LIM domain kinase 1)
- LPCAT2 (lysophosphatidylcholine acyltransferase 2)
- MET (MET proto-oncogene, receptor tyrosine kinase)
- PIEZO1 (piezo type mechanosensitive ion channel component 1 (Er blood group))
- RAB12 (RAB12, member RAS oncogene family)
- RAB29 (RAB29, member RAS oncogene family)
- SAMD14 (sterile alpha motif domain containing 14)
- SLC1A5 (solute carrier family 1 member 5)
- SLC31A1 (solute carrier family 31 member 1)
- SPDL1 (spindle apparatus coiled-coil protein 1)
- SPG11 (SPG11 vesicle trafficking associated, spatacsin)
- SQSTM1 (sequestosome 1)
- STAT6 (signal transducer and activator of transcription 6)
- TAOK3 (TAO kinase 3)
- TRIO (trio Rho guanine nucleotide exchange factor)
